GO term: L-lysine:L-arginine antiporter activity
Species: Xenopus laevis
Database: Gene Ontology annotations
Description: Enables the transfer of a solute or solutes from one side of a membrane to the other according to the reaction: L-lysine(out) + L-arginine(in) = L-lysine(in) + L-arginine(out).
Identifier: GO:0106439
Parent terms: is a L-lysine transmembrane transporter activity; is a antiporter activity; is a L-arginine transmembrane transporter activity
Aspect: molecular function
Evidence codes: ISS sequence or structural similarity

Genes annotated directly (1):
- slc7a6.L (solute carrier family 7 (amino acid transporter light chain, y+L system), member 6 L homeolog): enables, ISS
